Organism: Caenorhabditis elegans
Source: Alliance of Genome Resources disease annotations
Evidence codes: IEA electronic annotation

Associated genes (1):
- pigb-1 (Mannosyltransferase): implicated via orthology, IEA based on PIGB (Hsa)

Disease: developmental and epileptic encephalopathy 80
A developmental and epileptic encephalopathy characterized by onset in the first year of life of refractory seizures, severe global developmental delay, and defective synthesis of glycosylphosphatidylinositol that has material basis in homozygous or compound heterozygous mutation in the PIGB gene on chromosome 15q21.3.
Identifier: DOID:0112216
Synonyms: DEE80; early infantile epileptic encephalopathy 80; EIEE80; glycophosphatidylinositol biosynthesis defect 20; glycosylphosphatidylinositol biosynthesis defect 20; GPIBD20
Parent terms: is a early infantile epileptic encephalopathy; is a autosomal recessive disease; is a developmental and epileptic encephalopathy; is a Glycosylphosphatidylinositol Deficiency
